Organism: Homo sapiens
Source: Harmonizome dataset GWASdb SNP-Disease Associations
Set type: disease
Association: gene-disease associations by manual GWAS curation
Measurement: genetic association by data aggregation from genome-wide association and other genetic association studies

Genes (7):
GCKR, SLC35D4, TBL2, HAVCR1, BAZ1B, FAN1, PHYHIP

Set: familial hypertriglyceridemia
A lipid metabolism disorder characterized by elevated triglyceride levels as a result of excess hepatic production of VLDL or heterozygous LPL deficiency. (Human Disease Ontology, DOID_0050527)
Link: http://jjwanglab.org/gwasdb/gwasdb2/gwasdb2/go_trait/DOID:0050527
